PluriNetWork
Mus musculus, miEAA, miRPathDB WikiPathways mature

microRNAs (18):
mmu-miR-146b-5p, mmu-miR-23b-5p, mmu-miR-10a-3p, mmu-miR-138-5p, mmu-miR-7a-5p, mmu-miR-93-5p, mmu-miR-143-5p, mmu-miR-106b-5p, mmu-miR-124-5p, mmu-miR-29b-2-5p, mmu-miR-20b-5p, mmu-miR-106a-5p, mmu-miR-155-5p, mmu-miR-96-3p, mmu-miR-877-3p, mmu-miR-27b-3p, mmu-miR-17-5p, mmu-miR-20a-5p
